Gene list: SMC2-AS1
Species: Homo sapiens
Database: Enrichr library lncHUB lncRNA Co-Expression
Set type: genes whose expression correlates most with the named gene across public RNA-seq samples
Resource: https://amp.pharm.mssm.edu/lnchub/

Genes (100):
- NEURL1B (neuralized E3 ubiquitin protein ligase 1B)
- POPDC2 (popeye domain cAMP effector 2)
- ASB2 (ankyrin repeat and SOCS box containing 2)
- ITGB1BP2 (integrin subunit beta 1 binding protein 2)
- CACNA1C (calcium voltage-gated channel subunit alpha1 C)
- TMEM200B (transmembrane protein 200B)
- CSRP1 (cysteine and glycine rich protein 1)
- PPP1R14A (protein phosphatase 1 regulatory inhibitor subunit 14A)
- PPP1R12B (protein phosphatase 1 regulatory subunit 12B)
- PDLIM7 (PDZ and LIM domain 7)
- SEL1L2 (SEL1L2 adaptor subunit of SYVN1 ubiquitin ligase)
- FLNA (filamin A)
- TPM2 (tropomyosin 2)
- NEXN (nexilin F-actin binding protein)
- CASQ2 (calsequestrin 2)
- TIPE3 (TNF alpha induced protein 8 like 3)
- TSPAN2 (tetraspanin 2)
- RBM24 (RNA binding motif protein 24)
- CDC42EP3 (CDC42 effector protein 3)
- BAG2 (BAG cochaperone 2)
- CBLN1 (cerebellin 1 precursor)
- SYNPO2 (synaptopodin 2)
- SYNC (syncoilin, intermediate filament protein)
- ASB5 (ankyrin repeat and SOCS box containing 5)
- FILIP1L (filamin A interacting protein 1 like)
- TGFB1I1 (transforming growth factor beta 1 induced transcript 1)
- C8orf88 (chromosome 8 open reading frame 88)
- SLMAP (sarcolemma associated protein)
- CDKN2C (cyclin dependent kinase inhibitor 2C)
- TCF23 (transcription factor 23)
- PGM5 (phosphoglucomutase 5)
- LMOD1 (leiomodin 1)
- JPH2 (junctophilin 2)
- MYOCD (myocardin)
- MYLK (myosin light chain kinase)
- IRAG1 (inositol 1,4,5-triphosphate receptor associated 1)
- PALLD (palladin, cytoskeletal associated protein)
- DUSP19 (dual specificity phosphatase 19)
- RAB23 (RAB23, member RAS oncogene family)
- DCX (doublecortin)
- GJC1 (gap junction protein gamma 1)
- ZNF367 (zinc finger protein 367)
- ILK (integrin linked kinase)
- KCNMB1 (potassium calcium-activated channel subfamily M regulatory beta subunit 1)
- SERTM2 (serine rich and transmembrane domain containing 2)
- SLC24A3 (solute carrier family 24 member 3)
- DACT3 (dishevelled binding antagonist of beta catenin 3)
- ITGA8 (integrin subunit alpha 8)
- KANK2 (KN motif and ankyrin repeat domains 2)
- GPR21 (G protein-coupled receptor 21)
- VWA3B (von Willebrand factor A domain containing 3B)
- PPP1R12A (protein phosphatase 1 regulatory subunit 12A)
- RNF115 (ring finger protein 115)
- CFL2 (cofilin 2)
- SVIL (supervillin)
- PDZRN3 (PDZ domain containing ring finger 3)
- PCSK7 (proprotein convertase subtilisin/kexin type 7)
- HMCN2 (hemicentin 2)
- PRUNE2 (prune homolog 2 with BCH domain)
- BNC2 (basonuclin zinc finger protein 2)
- RPE65 (retinoid isomerohydrolase RPE65)
- KCNMA1 (potassium calcium-activated channel subfamily M alpha 1)
- RAB9B (RAB9B, member RAS oncogene family)
- CHRM2 (cholinergic receptor muscarinic 2)
- CCDC81 (coiled-coil domain containing 81)
- ALDH1B1 (aldehyde dehydrogenase 1 family member B1)
- CALD1 (caldesmon 1)
- MYL9 (myosin light chain 9)
- NDE1 (nudE neurodevelopment protein 1)
- LSM11 (LSM11, U7 small nuclear RNA associated)
- ACTG2 (actin gamma 2, smooth muscle)
- MRGPRF (MAS related GPR family member F)
- FILIP1 (filamin A interacting protein 1)
- CNN1 (calponin 1)
- MYH11 (myosin heavy chain 11)
- CHRDL2 (chordin like 2)
- TPM1 (tropomyosin 1)
- SGCA (sarcoglycan alpha)
- FERMT2 (FERM domain containing kindlin 2)
- TAGLN (transgelin)
- RAP1A (RAP1A, member of RAS oncogene family)
- IL17B (interleukin 17B)
- SMTN (smoothelin)
- C3orf70 (chromosome 3 open reading frame 70)
- PDLIM3 (PDZ and LIM domain 3)
- SPEG (striated muscle enriched protein kinase)
- RASL12 (RAS like family 12)
- TAF10 (TATA-box binding protein associated factor 10)
- PTGES3L (prostaglandin E synthase 3 like)
- ACTA2 (actin alpha 2, smooth muscle)
- SPOP (speckle type BTB/POZ protein)
- MSRB3 (methionine sulfoxide reductase B3)
- MAP3K20 (mitogen-activated protein kinase kinase kinase 20)
- DMPK (DM1 protein kinase)
- PLN (phospholamban)
- FBXL22 (F-box and leucine rich repeat protein 22)
- TES (testin LIM domain protein)
- EOGT (EGF domain specific O-linked N-acetylglucosamine transferase)
- ISOC1 (isochorismatase domain containing 1)
- ADAMTS19 (ADAM metallopeptidase with thrombospondin type 1 motif 19)
